# regulation of pH (GO:0006885)

Organism: Homo sapiens
Source: miEAA, GO Annotations indirect mature

microRNAs (149):
- hsa-miR-1-3p
- hsa-miR-103a-3p
- hsa-miR-106b-5p
- hsa-miR-122-5p
- hsa-miR-1227-3p
- hsa-miR-122b-5p
- hsa-miR-124-3p
- hsa-miR-1247-3p
- hsa-miR-1270
- hsa-miR-1292-3p
- hsa-miR-1299
- hsa-miR-130a-3p
- hsa-miR-130b-3p
- hsa-miR-1321
- hsa-miR-147a
- hsa-miR-148b-3p
- hsa-miR-149-3p
- hsa-miR-15a-5p
- hsa-miR-15b-5p
- hsa-miR-16-2-3p
- hsa-miR-16-5p
- hsa-miR-182-5p
- hsa-miR-183-3p
- hsa-miR-185-5p
- hsa-miR-195-3p
- hsa-miR-195-5p
- hsa-miR-196a-5p
- hsa-miR-196b-5p
- hsa-miR-19a-3p
- hsa-miR-19b-3p
- hsa-miR-206
- hsa-miR-24-3p
- hsa-miR-25-3p
- hsa-miR-26b-5p
- hsa-miR-301a-3p
- hsa-miR-301b-3p
- hsa-miR-302a-3p
- hsa-miR-302b-3p
- hsa-miR-302c-3p
- hsa-miR-302d-3p
- hsa-miR-302e
- hsa-miR-3175
- hsa-miR-3180
- hsa-miR-3180-3p
- hsa-miR-3182
- hsa-miR-3185
- hsa-miR-3196
- hsa-miR-32-5p
- hsa-miR-3201
- hsa-miR-331-3p
- hsa-miR-335-5p
- hsa-miR-3616-5p
- hsa-miR-3666
- hsa-miR-3668
- hsa-miR-3689d
- hsa-miR-372-3p
- hsa-miR-373-3p
- hsa-miR-3911
- hsa-miR-4252
- hsa-miR-4265
- hsa-miR-4271
- hsa-miR-4282
- hsa-miR-4284
- hsa-miR-4295
- hsa-miR-4296
- hsa-miR-4322
- hsa-miR-4433b-3p
- hsa-miR-4435
- hsa-miR-4438
- hsa-miR-4473
- hsa-miR-4484
- hsa-miR-4510
- hsa-miR-4533
- hsa-miR-4537
- hsa-miR-454-3p
- hsa-miR-455-3p
- hsa-miR-455-5p
- hsa-miR-4635
- hsa-miR-4671-3p
- hsa-miR-4683
- hsa-miR-4703-3p
- hsa-miR-4725-3p
- hsa-miR-4728-5p
- hsa-miR-4739
- hsa-miR-4747-5p
- hsa-miR-4756-5p
- hsa-miR-4782-5p
- hsa-miR-4793-3p
- hsa-miR-508-5p
- hsa-miR-516b-5p
- hsa-miR-5186
- hsa-miR-5196-5p
- hsa-miR-519a-3p
- hsa-miR-519b-3p
- hsa-miR-519c-3p
- hsa-miR-520a-3p
- hsa-miR-520b-3p
- hsa-miR-520c-3p
- hsa-miR-520d-3p
- hsa-miR-520e-3p
- hsa-miR-539-5p
- hsa-miR-548ag
- hsa-miR-548ai
- hsa-miR-548an
- hsa-miR-548b-3p
- hsa-miR-548ba
- hsa-miR-548m
- hsa-miR-5582-3p
- hsa-miR-562
- hsa-miR-5697
- hsa-miR-570-5p
- hsa-miR-5706
- hsa-miR-573
- hsa-miR-574-5p
- hsa-miR-6127
- hsa-miR-6128
- hsa-miR-6129
- hsa-miR-613
- hsa-miR-6130
- hsa-miR-6133
- hsa-miR-6134
- hsa-miR-620
- hsa-miR-644a
- hsa-miR-6499-3p
- hsa-miR-6512-3p
- hsa-miR-661
- hsa-miR-665
- hsa-miR-6720-5p
- hsa-miR-6768-3p
- hsa-miR-6780b-5p
- hsa-miR-6783-5p
- hsa-miR-6785-5p
- hsa-miR-6814-5p
- hsa-miR-6816-5p
- hsa-miR-6827-5p
- hsa-miR-6840-3p
- hsa-miR-6849-3p
- hsa-miR-6851-5p
- hsa-miR-6867-5p
- hsa-miR-6880-5p
- hsa-miR-6883-5p
- hsa-miR-7151-3p
- hsa-miR-766-3p
- hsa-miR-7703
- hsa-miR-7845-5p
- hsa-miR-7977
- hsa-miR-875-3p
- hsa-miR-92a-3p
- hsa-miR-92b-3p
